# Hypoalphalipoproteinemia, Familial

Organism: Homo sapiens
Source: Enrichr library DisGeNET
Set type: genes associated with a disease
Resource: https://www.disgenet.org

Genes (12):
- APOA1 (apolipoprotein A1)
- ABCB5 (ATP binding cassette subfamily B member 5)
- ABCB6 (ATP binding cassette subfamily B member 6 (LAN blood group))
- APOB (apolipoprotein B)
- LPA (lipoprotein(a))
- APOC3 (apolipoprotein C3)
- HEATR6 (HEAT repeat containing 6)
- ABCA1 (ATP binding cassette subfamily A member 1)
- LCAT (lecithin-cholesterol acyltransferase)
- GPR162 (G protein-coupled receptor 162)
- ATXN2L (ataxin 2 like)
- HDL3 (Huntington-like neurodegenerative disorder 2)
